# muscle cell fate specification

Organism: Xenopus tropicalis
Source: Gene Ontology annotations
Aspect: biological process
Evidence codes: IBA biological aspect of ancestor

The process in which a cell becomes capable of differentiating autonomously into a muscle cell in an environment that is neutral with respect to the developmental pathway; upon specification, the cell fate can be reversed.

Genes annotated directly (1):
- myl2 (myosin light chain 2): involved in, IBA

Identifier: GO:0042694
Parent terms: is a cell fate specification; part of muscle cell fate commitment
